Organism: Homo sapiens
Source: Probes & Drugs

Targets (5):
- AXL (AXL receptor tyrosine kinase): biochemical pActivity 8.15; cellular pActivity 7.25
- FGFR1 (fibroblast growth factor receptor 1): biochemical pActivity 7.75
- FGFR2 (fibroblast growth factor receptor 2): biochemical pActivity 7.77
- FGFR3 (fibroblast growth factor receptor 3): biochemical pActivity 7.82
- MET (MET proto-oncogene, receptor tyrosine kinase): biochemical pActivity 9.0

Compound: S-49076
